Xerospermophilus tereticaudus: curated Gene Ontology annotations
Source: UniProt-GOA
Evidence codes: ISS sequence or structural similarity

mitochondrial inner membrane (cellular component, GO:0005743)
- MT-CYB (Cytochrome b): located in, ISS
